# PD229112

Organism: Homo sapiens
Source: Probes & Drugs

Targets (4):
- AMPC: biochemical pActivity 4.3
- NPC1 (NPC intracellular cholesterol transporter 1): biochemical pActivity 5.95
- RAB9A (RAB9A, member RAS oncogene family): biochemical pActivity 6.25
- SMN1 (survival of motor neuron 1, telomeric): biochemical pActivity 5.75
